Organism: Homo sapiens
Source: Enrichr library Jensen COMPARTMENTS
Set type: proteins located in a subcellular compartment
Resource: http://compartments.jensenlab.org/

Genes (35):
- PABPC4 (poly(A) binding protein cytoplasmic 4)
- LSM14A (LSM14A mRNA processing body assembly factor)
- EIF4E (eukaryotic translation initiation factor 4E)
- PABPC1 (poly(A) binding protein cytoplasmic 1)
- ATXN2 (ataxin 2)
- MCRIP1 (MAPK regulated corepressor interacting protein 1)
- TIAL1 (TIA1 cytotoxic granule associated RNA binding protein like 1)
- DDX6 (DEAD-box helicase 6)
- NUFIP2 (nuclear FMR1 interacting protein 2)
- IGF2BP1 (insulin like growth factor 2 mRNA binding protein 1)
- DDX1 (DEAD-box helicase 1)
- LARP4B (La ribonucleoprotein 4B)
- PQBP1 (polyglutamine binding protein 1)
- RBM14-RBM4 (RBM14-RBM4 readthrough)
- YBX1 (Y-box binding protein 1)
- GRB7 (growth factor receptor bound protein 7)
- MCRIP2 (MAPK regulated corepressor interacting protein 2)
- CIRBP (cold inducible RNA binding protein)
- KHSRP (KH-type splicing regulatory protein)
- MBNL1 (muscleblind like splicing regulator 1)
- NANOS3 (nanos C2HC-type zinc finger 3)
- G3BP1 (G3BP stress granule assembly factor 1)
- TIA1 (TIA1 cytotoxic granule associated RNA binding protein)
- DDX3X (DEAD-box helicase 3 X-linked)
- ZFP36 (ZFP36 zinc finger CCCH-type)
- PUM2 (pumilio RNA binding family member 2)
- RC3H1 (ring finger and CCCH-type domains 1)
- PUM1 (pumilio RNA binding family member 1)
- LIN28A (lin-28 RNA binding posttranscriptional regulator A)
- STAU1 (staufen double-stranded RNA binding protein 1)
- EIF2S1 (eukaryotic translation initiation factor 2 subunit alpha)
- RBPMS (RNA binding protein, mRNA processing factor)
- CAPRIN1 (cell cycle associated protein 1)
- ATXN2L (ataxin 2 like)
- RBM4 (RNA binding motif protein 4)

Set: Cytoplasmic stress granule
